Phenotype: lethal - all die before end of second instar larval stage
Species: Drosophila melanogaster
Database: FlyBase phenotype annotations (phenotypic class, or the anatomical structure affected)
Description: A phenotype of a population that is the death of all animals in that population at some stage or stages before the end of the second instar larval stage.
Identifier: FBcv:0002003
Parent terms: is a lethal - all die before end of larval stage
Child terms with annotated genes: lethal - all die before end of first instar larval stage (1246); lethal - all die during second instar larval stage (11)
Aspect: phenotypic class
Further genes annotated only to more specific terms: 1239

Genes whose perturbation gives this phenotype (95):
- MED1 (Mediator complex subunit 1): MED1<Δ98> (recessive) PMID:30670567; MED1<O2> (recessive) PMID:30670567; MED1<Δ9> (recessive) PMID:30670567
- CG4679 (uncharacterized protein): Ptcd3<KG31> (recessive) PMID:38074476
- ato (atonal): ato<SD-KI> PMID:26824657
- Scox (Synthesis of cytochrome c oxidase): Scox<SH1783> PMID:20388558
- Npc1b (Niemann-Pick type C-1b): Npc1b<1> (recessive) PMID:17339027
- nero (nero): nero<1> PMID:19546244; nero<2> PMID:19546244
- Rheb (Ras homolog enriched in brain): Rheb<AV4> (recessive) PMID:12893813
- Pmm2 (Phosphomannomutase type 2): Pmm2<FS1> PMID:26940433
- NimB1 (Nimrod B1): NimB1<229> PMID:40679075
- RNaseZ (Ribonuclease Z): RNaseZ<ED24> PMID:23867108
- car (carnation): car<Δ146> (recessive) PMID:19158398
- Klp61F (Kinesin-like protein at 61F): Klp61F<Mk5> (recessive)
- aPKC (atypical protein kinase C): aPKC<k06403> PMID:14657233; aPKC<psu417> (recessive) PMID:19789180; aPKC<k06403> (recessive) PMID:16357871
- CNBP (CCHC-type zinc finger nucleic acid binding protein): CNBP<GS11716> PMID:34517941
- dre4 (dre4): dre4<KO1> PMID:36255738
- Top2 (Topoisomerase 2): Top2<f05145> (recessive) PMID:21304601
- RPA2 (Replication protein A2): RPA2<3> (recessive) PMID:17151243; RPA2<KG00759> (recessive) PMID:17151243; RPA2<2> (recessive) PMID:17151243
- Caf1-180 (Chromatin assembly factor 1, p180 subunit): Caf1-180<3> PMID:19066929
- vib (vibrator): vib<j7A3> PMID:16684816
- SREBP (Sterol regulatory element binding protein): SREBP<189> (recessive) PMID:16753579; SREBP<52> (recessive) PMID:16753579
- mir-1 (mir-1 stem loop): mir-1<KO> (recessive) PMID:16166373
- Su(var)3-7 (Suppressor of variegation 3-7): Su(var)3-7<R2a8> (recessive, rescuable maternal effect) PMID:16234327
- Crag (Calmodulin-binding protein related to a Rab3 GDP/GTP exchange protein): Crag<A> (recessive) PMID:23226104; Crag<C> (recessive) PMID:23226104
- Vps13D (Vacuolar protein sorting 13D): Vps13D<MI11101> PMID:29604224; Vps13D<MB01121> PMID:29604224
- Tbcb (Tubulin-binding cofactor B): Tbcb<1> PMID:22855530
- sw (short wing): sw<1229> (recessive) PMID:18758451
- Nipped-B (Nipped-B): Nipped-B<NC39> (recessive) PMID:17909832; Nipped-B<407> (recessive) PMID:20696838; Nipped-B<NC71> (recessive) PMID:17909832; 7 more
- gny (garnysstan): gny<f04215> PMID:21199819
- ArgRS (Arginyl-tRNA synthetase): ArgRS<18B1> (recessive) PMID:34660574; ArgRS<6B1> (recessive) PMID:34660574
- Caf1-55 (Chromatin assembly factor 1, p55 subunit): Caf1-55<p55-1> PMID:37843278; Caf1-55<p55-1> PMID:22241697; Caf1-55<p55-2> PMID:22241697
- Pvf2 (PDGF- and VEGF-related factor 2): Pvf2<MI00770-TG4.0> PMID:34469735
- Lon (Lon protease): Lon<del> PMID:30374414
- Rae1 (Rae1): Rae1<EX28> PMID:21874015; Rae1<EXB12> PMID:21874015
- Vps35 (Vacuolar protein sorting 35): Vps35<E42> PMID:18193032
- RpS12 (Ribosomal protein S12): RpS12<s2783> (recessive) PMID:29316439; RpS12<EP3025> (recessive) PMID:29316439; RpS12<c06284> (recessive) PMID:29316439
- EloB (Elongin B): EloB<EP3132> PMID:24204884
- Atac2 (Ada2a-containing complex component 2): Atac2<e03046> PMID:18327268
- CG1239 (uncharacterized protein): Amus<A-1-3> PMID:38100593
- wda (will decrease acetylation): wda<8> PMID:16980620; wda<4> PMID:16980620; wda<11> PMID:16980620
- Xbp1 (X box binding protein-1): Xbp1<k13803> (recessive) PMID:17170705
- Irp-1A (Iron regulatory protein 1A): Irp-1A<KO> PMID:31784520
- Syx18 (Syntaxin 18): Syx18<ex6> PMID:17267557
- Sec15 (Secretory 15): Sec15<3> (recessive)
- EloC (Elongin C): EloC<G6035> PMID:24204884; EloC<SH1520> PMID:24204884
- conv (convoluted): conv<Y58> (recessive) PMID:19171940; conv<R278> (recessive) PMID:19171940
- nom (numerous disordered muscles): nom<557> PMID:29187506
- nsl1 (non-specific lethal 1): nsl1<c04892> (recessive) PMID:20095054
- sano (serrano): sano<KO2> (recessive) PMID:19956736; sano<KO3> (recessive) PMID:19956736; sano<KO1> (recessive) PMID:19956736
- Afg3l2 (AFG3 like matrix AAA peptidase subunit 2): Afg3l2<del> (recessive) PMID:33075064
- EndoA (Endophilin A): EndoA<Δ4> PMID:20209138
- RanGAP (Ran GTPase activating protein): RanGAP<327> PMID:30549175; RanGAP<9> PMID:30549175
- Tnpo (Transportin): Tnpo<Δ11> PMID:34314705
- defl (deflated): defl<L> PMID:21078872; defl<P> (recessive) PMID:19326441; defl<L> (recessive) PMID:19326441
- rhea (rhea): rhea<ABS3> PMID:38662776
- CG32066 (uncharacterized protein): cyri<Δ11> PMID:39453414
- Tgs1 (Trimethylguanosine synthase 1): Tgs1<1-3> (recessive) PMID:33085660; Tgs1<2-3> (recessive) PMID:33085660
- Smn (survival motor neuron): Smn<73Ao> (recessive) PMID:18791638; Smn<f05960> (recessive) PMID:18923150; Smn<f01109> (recessive) PMID:18923150
- Sema1a (Semaphorin 1a): Sema1a<SK1> PMID:38738602
- mtm (myotubularin): mtm<G447D> PMID:36285521; mtm<null> PMID:36285521
- HDAC1 (Histone deacetylase 1): HDAC1<3-10> PMID:18454196
- Ate1 (Arginyltransferase 1): Ate1<k10809> PMID:30002129
- DCP2 (Decapping protein 2): DCP2<GS3219> PMID:23097047
- Adck1 (aarF domain containing kinase 1): Adck1<del> (recessive) PMID:31125351
- Cul4 (Cullin 4): Cul4<JJ11> PMID:19531585; Cul4<L2-1> PMID:19531585; Cul4<G3-5> PMID:19531585; 1 more
- PheRS-m (Phenylalanyl-tRNA synthetase, mitochondrial): PheRS-m<KO> (recessive) PMID:34878141
- hyx (hyrax): hyx<EY06898> (recessive) PMID:20339377
- vnc (variable nurse cells): vnc<BDk> (recessive) PMID:20882681
- mop (myopic): mop<f02540> (recessive) PMID:20404143; mop<d10921> (recessive) PMID:20404143
- fry (furry): fry<1> PMID:38479391
- lili (lilipod): lili<3> PMID:26512105; lili<2> PMID:26512105; lili<1> PMID:26512105
- ais (aramis): ais<141> PMID:35628496
- Rrp5 (Ribosomal RNA Processing 5): Rrp5<4-2> PMID:35628496
- Upf1 (Upf1 RNA helicase): Upf1<26A> (male limited) PMID:17196039; Upf1<13D> (male limited) PMID:17196039
- Glut1 (Glucose transporter 1): Glut1<17J> PMID:28733241
- RNaseMRP:RNA (Ribonuclease MRP RNA): RNaseMRP:RNA<EY08633> PMID:20855541
- Lk6 (Lk6 kinase): Lk6<2> (recessive) PMID:15649359
- Tgi (Tondu-domain-containing Growth Inhibitor): Tgi<ΔP> PMID:23725764; Tgi<A> PMID:23999857; Tgi<B> PMID:23999857; 1 more
- Archease (archease): Archease<dsj-169> PMID:36111596
- mats (mob as tumor suppressor): mats<e235> (recessive) PMID:15766530; mats<roo> (recessive) PMID:15766530; mats<roo> PMID:18472003
- SMC1 (Structural maintenance of chromosomes 1): SMC1<exc46> (recessive) PMID:20696838
- DCTN1-p150 (Dynactin 1, p150 subunit): DCTN1-p150<l1> (recessive) PMID:16107559
- Dlic (Dynein light intermediate chain): Dlic<2> PMID:18758452; Dlic<1157> (recessive) PMID:18758451; Dlic<1> (recessive) PMID:18758452
- BRWD3 (BRWD3): BRWD3<ram1> PMID:16904300
- wol (wollknaeuel): wol<1> PMID:21199819; wol<e04276> PMID:21199819; wol<2> PMID:21199819
- mTor (mechanistic Target of rapamycin): mTor<Q528stop> (recessive) PMID:16219781; mTor<R248stop> (recessive) PMID:16219781; mTor<V2148D> (recessive) PMID:16219781
- pic (piccolo): pic<5-1> PMID:19531585; pic<EY01408> PMID:19531585
- Upf2 (Upf2): Upf2<29AA> (male limited) PMID:17196039; Upf2<14J> (male limited) PMID:17196039
- Nopp140 (Nopp140): Nopp140<Δ> PMID:25384888
- Desat1 (Desaturase 1): Desat1<1573-C'1> (recessive) PMID:15489528; Desat1<11A> (recessive) PMID:19587536; Desat1<119A> (recessive) PMID:19587536
- Pvf3 (PDGF- and VEGF-related factor 3): Pvf3<MI04168-TG4.0> PMID:34469735
- Tao (Tao): Tao<50> PMID:22075147
- Galphao (G protein alpha subunit o): Gαo<G203R> (recessive) PMID:36206333
- wrm2 (wurmchen 2): wrm2<A> PMID:32361005; wrm2<R> PMID:32361005
- emb (embargoed): emb<2> PMID:14638854
- Ssrp (Structure specific recognition protein): Ssrp<G2947> PMID:38719542
